Disease: Zaki syndrome
Species: Homo sapiens
Database: Alliance of Genome Resources disease annotations
Description: A syndrome characterized by developmental delay, progressive microcephaly, short stature, and dysmorphic features including sparse scalp hair, cupped ears, wide nose and mouth, short philtrum, and high-arched palate that has material basis in homozygous or compound heterozygous mutation in the WLS gene on chromosome 1p31.3. Additional variable features may include ocular, skeletal, cardiac, and renal anomalies.
Identifier: DOID:0070473
Synonyms: MICROCEPHALY, PROGRESSIVE, WITH DEVELOPMENTAL DELAY, CUPPED EARS, AND DYSMORPHIC FEATURES; WLS-RELATED CONDITION; WLS SYNDROME; ZKS
Parent terms: is a autosomal recessive disease; is a microcephaly; is a syndrome; is a Congenital Abnormalities; is a Dwarfism; is a Developmental Disabilities
Evidence codes: IAGP association of genotype and phenotype; IEA electronic annotation

Associated genes (1):
- WLS (Wnt ligand secretion mediator): implicated, IAGP | implicated via orthology, IEA based on Wls (Mmu)
